Organism: Bos taurus
Source: Gene Ontology annotations
Aspect: molecular function
Evidence codes: IEA electronic annotation; ISS sequence or structural similarity

Genes annotated directly (2):
- AKR1A1 (aldo-keto reductase family 1 member A1): enables, IEA
- ADH5 (alcohol dehydrogenase 5 (class III), chi polypeptide): enables, ISS; IEA

GO term: S-nitrosoglutathione reductase (NADH) activity
Catalysis of the reaction: S-nitrosoglutathione + NADH + H+ = S-(hydroxysulfenamide)glutathione + NAD+.
Identifier: GO:0080007
Parent terms: is a oxidoreductase activity, acting on the CH-OH group of donors, NAD or NADP as acceptor
